# ZNF766 (zinc finger protein 766)

Organism: Homo sapiens
Source: ChEA3 tissue library, liver
Content: genes co-expressed with the factor in samples of this tissue

Co-expressed genes (300):
ZNF383 ZNF829 ZNF793 ZNF701 TSPAN10 ZNF808 ATCAY ZNF891 NANOG FAM227A AC025335.1 RP11-586D19.1 RP11-153M7.3 CHST6 IQANK1 ZNF283 BCAS4 RP11-58E21.1 ZNF101 AC156455.2 ZNF765 ZNF382 ARHGEF38 ZNF611 ZNF774
DISP2 HLA-L WDR93 CTD-2026D20.3 CFAP92 RP11-252A24.2 LRRC74B ZNF347 ZNF43 EFCAB11 NMNAT1 ZNF321P UBOX5 LRRC57 ZNF969P SRGAP3 GUSBP2 ZNF260 RP11-307A17.2 ZNF583 CSPG4P12 SMAD2 ZNF554 ZNF708 RPS6KA5
ZNF544 SVOP ZNF480 RP11-849H4.2 MAPKAPK5 LASP1NB ZNF785 HMGN2P46 RP11-124L9.2 ZNF431 DFFB ZNF845 ZNF519 CROCCP3 ZNF586 SENP8 ZNF345 RP11-10O17.1 METTL6 ZNF8 TAOK1 SLC25A51 ZNF506 ZNF273 SLC71A3P
ZSCAN5A MORN3 CHST12 MDS2 RP11-551L14.4 PIGBOS1 DTWD1 ZNF567 USP3 ZNF714 KRT18P31 DNAL1 RP1-283E3.4 ZNF525 MED6 FSIP1 DLEU1 LRRC49 ELAPOR1 ZNF154 LINC02210 RP11-648O15.1 ZNF19 ZNF836 RP11-308D16.2
DRAXIN ZNF555 XKR5 CDH8 TMEM191C ZNF813 MRPS17P1 FAM153CP ZNF610 ZNF440 C2orf92 TCTN2 DNAAF4 CCDC32 USP49 CSNK1G1 TMEM67 ZNF595 FAM74A4 RP11-345P4.6 OPRD1 ZNF718 GAN GUSBP3 ZNF543
TTC6 SPC25 HCAR1 CA5B MCPH1 ZNF791 NR2E3 ANKRD20A5P SLC35E3 RHBDL2 ACOT11 RP11-52B19.10 ORC4 IZUMO2 ZNF566 RP5-1063M23.3 ZNF713 ZNF551 FER1L5 EPB41L4A LRP2BP ADAMTS7P4 RP11-153I24.5 ZNF490 POTEKP
ZNF552 ZNF138 SPDYE1 CTD-2521M24.4 ABRAXAS1 SPDYE2B TMEM231 DNAAF1 SNUPN UBE2Q2P2 SPECC1L-ADORA2A AC073065.3 TULP4 KIAA2012 CREB1 ARL17B GRAMD4P8 KIF27 ZNF107 HAUS2 TSGA13 PRR34 ZNF665 UBE2Q2P1 CH17-472G23.2
TRPS1 ZNF736 ZNF91 ANKRD36 C4orf36 SAG LRCH3 AC004813.1 ARSG FRG1HP C2orf81 ZNF726 BCLAF3 ZBTB8B ARID2 KRT18P7 KRT18P57 ZNF571 SLC26A8 TLCD3B MGAT4C RP11-507M3.1 SRGAP1 CASP8AP2 POLR1HASP
KNOP1 ZNF605 ZNF487 PPP5D1P HNRNPA1L3 RP3-449O17.1 ZCCHC7 AC008132.13 CWF19L1 PCDHA9 RP11-1023L17.1 VTI1A WTIP PTMAP5 AC073551.1 ZNF141 UHRF2P1 CHFR GBP6 RPL23AP87 SCIN IFT38 ZFP90 CD99P1 ELOCP33
ATP1A4 ZNF28 AC129778.2 CHRNA5 FAM231D ZNF556 ZNF267 GEMIN6 RP5-1000K24.2 SPDEF LRRC8B GSG1 ADIPOQ KRT8P46 SLC24A4 TMEM212 GPR37L1 RP11-33B1.1 VMA12 LRRC37BP1 PIGL TRPM4 LRRC37B ODF2L ZNF850
FAM161B ZNF264 RIMS1 NPFFR1 GATA3 SLC9A4 HNRNPA1P14 ZBTB3 ZNF430 IQCC Z97634.3 RPL23AP1 ITIH6 DCP1A ERCC8 TCF23 CCDC200 NBPF5P MTRFR CACNG8 MRLN SMG1P5 CERS6 ZNF674 CTD-2046J7.1
TCEANC2 RABL2B GUSBP1 BRI3BP RP11-260N14.1 ZNF573 CENPBD2P NPM1P23 HELB NAALADL2 AK9 GOLM2 AVL9 AC073333.1 ZBTB25 ZNF92 KLF8 RP11-1264N5.1 ZNF286B ZFP82 SYNPO2L ZNF426 MCF2L2 AP006285.1 AP006285.2
